Set: PMC3958134-tx400402j Si 004.xlsx-PS down-Unnamed 1
Species: Homo sapiens
Database: Enrichr library Rummagene signatures
Study: PMC3958134
Set type: gene sets mined from supplementary tables of open-access papers
Resource: https://rummagene.com/

Labelled down (21):
DAZ3, SLC6A8, SOX1, TBC1D30, SIX3, RGMA, NRG1, NR2E1, FYB2, ZNF385B, DAZL, PRSS23, GADD45G, LRRC3B, FZD5, DAZ4, DAZ1, DAZ2, FEZF2, RASSF10, SLC6A16
